GO term: transcription factor TFIIA complex
Species: Arabidopsis thaliana
Database: Gene Ontology annotations
Description: A component of the transcription machinery of RNA Polymerase II. In humans, TFIIA is a heterotrimer composed of an alpha (P35), beta (P19) and gamma subunits (P12).
Identifier: GO:0005672
Parent terms: is a RNA polymerase II transcription regulator complex; part of RNA polymerase II, holoenzyme
Aspect: cellular component
Evidence codes: IBA biological aspect of ancestor; IEA electronic annotation

Genes annotated directly (4):
- AT1G07470 (Transcription factor IIA, alpha/beta subunit): part of, IEA
- AT1G07480 (Transcription factor IIA, alpha/beta subunit): part of, IEA; IBA
- AT4G24440 (transcription initiation factor IIA gamma chain / TFIIA-gamma (TFIIA-S)): part of, IEA; IBA
- AT5G59230 (transcription factor-like protein): part of, IEA; IBA
